protein peptidyl-prolyl isomerization (GO:0000413)
Caenorhabditis elegans, WormEnrichr library GO Biological Process 2018

Set type: genes annotated to a Gene Ontology biological process

Genes (11):
- cyn-3 (Peptidyl-prolyl cis-trans isomerase 3)
- fkb-8 (peptidylprolyl isomerase)
- fkb-2 (peptidylprolyl isomerase)
- cyn-4 (Peptidyl-prolyl cis-trans isomerase 4)
- cyn-10 (Peptidyl-prolyl cis-trans isomerase 10)
- cyn-12 (Peptidyl-prolyl cis-trans isomerase)
- cyn-5 (Peptidyl-prolyl cis-trans isomerase 5)
- cyn-16 (Spliceosome-associated protein CWC27 homolog)
- fkb-6 (peptidylprolyl isomerase)
- fkb-1 (peptidylprolyl isomerase)
- cyn-15 (peptidylprolyl isomerase)
